Organism: Xenopus tropicalis
Source: Gene Ontology annotations
Aspect: molecular function
Evidence codes: IBA biological aspect of ancestor

Genes annotated directly: enables, IBA (5):
LOC100487727 ppp1r12a ppp1r12c ppp1r16a ppp1r16b

GO term: myosin phosphatase regulator activity
Binds to and modulates of the activity of myosin phosphatase.
Identifier: GO:0017020
Parent terms: is a protein phosphatase regulator activity
